Prpf8
Mus musculus, miEAA, miRTarBase mature

microRNAs (4):
- mmu-miR-125b-1-3p
- mmu-miR-136-5p
- mmu-miR-181a-5p
- mmu-miR-223-3p
